Organism: Homo sapiens
Source: Harmonizome dataset DisGeNET Gene-Disease Associations
Set type: disease
Association: gene-disease associations curated from genetic association studies
Measurement: genetic association by data aggregation from genome-wide association and other genetic association studies

Genes (8):
- NR1I2 (nuclear receptor subfamily 1 group I member 2)
- STATH (statherin)
- SEPTIN9 (septin 9)
- SRSF2 (serine and arginine rich splicing factor 2)
- SEPTIN4 (septin 4)
- CYP2B6 (cytochrome P450 family 2 subfamily B member 6)
- SEPTIN11 (septin 11)
- PMP22 (peripheral myelin protein 22)

Set: Amyotrophy, Hereditary Neuralgic
Link: https://www.disgenet.org/browser/0/1/0/C1834304
